Organism: Danio rerio
Source: ZFIN single-gene phenotypes, by affected structure or process
Aspect: zebrafish anatomy

Genes whose perturbation gives this phenotype (25):
- bsx (brain specific homeobox): (determination of left/right asymmetry in diencephalon decreased process quality) bsx<m1376/m1376> (AB/TL) ZDB-PUB-180628-2; (left side decreased amount) bsx<m1376/m1376> (AB/TL) ZDB-PUB-180628-2; (left side increased amount) bsx<m1376/m1376> (AB/TL) ZDB-PUB-180628-2; 1 more
- cdx1b (caudal type homeobox 1 b): (right side increased amount) cdx1b<as39/as39> (AB) ZDB-PUB-201120-146
- cfap53 (cilia and flagella associated protein 53): (determination of left/right asymmetry in diencephalon decreased process quality) cfap53<hu10478/hu10478> ZDB-PUB-151105-3; (right side mislocalised) cfap53<hu10478/hu10478> ZDB-PUB-151105-3
- cirop (ciliated left-right organizer metallopeptidase): (determination of left/right asymmetry in diencephalon decreased process quality) cirop<imb10/imb10> (AB) ZDB-PUB-211216-8
- daam1a (dishevelled associated activator of morphogenesis 1a): (determination of left/right asymmetry in diencephalon process quality) rw0110bTg + MO2-daam1a ZDB-PUB-130927-28; (dendrite decreased volume) WT + MO2-daam1a ZDB-PUB-130927-28; (cytoskeleton organization decreased process quality) WT + MO2-daam1a ZDB-PUB-130927-28; 3 more
- ift54 (intraflagellar transport 54): (regulation of neuronal action potential decreased process quality) traf3ip1<tp49d/tp49d>; jf7Tg ZDB-PUB-240613-8
- mib1 (MIB E3 ubiquitin protein ligase 1): (neuron morphology) mib1<ta52b/ta52b> ZDB-PUB-070122-14; (cellular quality) mib1<ta52b/ta52b> ZDB-PUB-070122-14
- nomo (nodal modulator): (neuron decreased amount) nomo<zf3952/zf3952> ZDB-PUB-240123-5
- noto (notochord homeobox): (bilateral symmetry) noto<n1/n1>; sqet11Et ZDB-PUB-160619-4; (right side increased amount) noto<n1/n1>; sqet11Et ZDB-PUB-160619-4; (left side decreased amount) noto<n1/n1>; sqet11Et ZDB-PUB-160619-4
- npc2.1 (NPC intracellular cholesterol transporter 2, tandem duplicate 1): (structure) npc2.1<waw302/waw302> (TL) ZDB-PUB-210515-9; (vacuolated) npc2.1<waw302/waw302> (TL) ZDB-PUB-210515-9
- nrp1a (neuropilin 1a): (axon misrouted) AB + MO2-nrp1a ZDB-PUB-070210-30
- pax6a (paired box 6a): (absent) WT + MO5-pax6a ZDB-PUB-160709-12
- pitx2 (paired-like homeodomain 2): (determination of left/right symmetry process quality) WT + MO5-pitx2 ZDB-PUB-140513-407; (determination of left/right symmetry process quality) WT + MO9-pitx2 ZDB-PUB-140513-407
- pla2g6 (phospholipase A2, group VI (cytosolic, calcium-independent)): (increased amount) TL + MO1-pla2g6 + MO4-tp53 ZDB-PUB-180119-5
- sec61a1a (SEC61 translocon subunit alpha 1a): (right side has extra parts of type neuron) sec61a1a<c163/c163> (AB) ZDB-PUB-111011-18; (left side has extra parts of type neuron) sec61a1a<c163/c163> (AB) ZDB-PUB-111011-18
- sema3d (sema domain, immunoglobulin domain (Ig), short basic domain, secreted, (semaphorin) 3D): (axon misrouted) AB + MO1-sema3d ZDB-PUB-070210-30
- slbp (stem-loop histone mRNA binding protein): (axon decreased amount) slbp<ty77e/ty77e>; sb1Tg ZDB-PUB-190130-16
- smo (smoothened, frizzled class receptor): (absent) smo<hi229Tg/hi229Tg> ZDB-PUB-160709-12
- sox1a (SRY-box transcription factor 1a): (determination of left/right symmetry disrupted) sox1a<ups8/ups8>; u711Tg; zf104Tg (AB/TL) ZDB-PUB-190803-12
- spaw (southpaw): (symmetry) WT + MO2-spaw ZDB-PUB-051012-8; (determination of left/right symmetry disrupted) WT + MO1-spaw ZDB-PUB-090417-1; (determination of left/right asymmetry in diencephalon process quality) spaw<t30973/t30973> ZDB-PUB-131218-17; 1 more
- tbxta (T-box transcription factor Ta): (neurogenesis process quality) WT + MO1-tbxta ZDB-PUB-090417-1; (determination of left/right symmetry disrupted) WT + MO1-tbxta ZDB-PUB-090417-1
- tcf7l2 (transcription factor 7 like 2): (neuron projection displaced) tcf7l2<u754/u754> ZDB-PUB-140910-4; (neuron projection displaced) tcf7l2<u763/u763> ZDB-PUB-140910-4; (determination of left/right asymmetry in diencephalon process quality) tcf7l2<u754/u754> ZDB-PUB-140910-4; 2 more
- ulk2 (unc-51 like autophagy activating kinase 2): (dendrite decreased volume) AB + MO2-ulk2 ZDB-PUB-110713-37; (dendrite decreased branchiness) s1019tEt + MO2-ulk2 ZDB-PUB-150902-1; (dendrite arborization process quality) s1019tEt + MO2-ulk2 ZDB-PUB-150902-1; 2 more
- wif1 (wnt inhibitory factor 1): (neuron decreased amount) hd1Tg + MO1-wif1 + MO2-wif1 ZDB-PUB-200403-92
- wls (Wnt ligand secretion mediator): (decreased distribution) wls<c186/c186> (AB) ZDB-PUB-150628-4; (decreased amount) wls<c186/c186> (AB) ZDB-PUB-150628-4

Further genes annotated to more specific terms (4):
- kctd12.2 (potassium channel tetramerization domain containing 12, tandem duplicate 2)
- fgf8a (fibroblast growth factor 8a)
- tbx2b (T-box transcription factor 2b)
- kiss1 (KiSS-1 metastasis suppressor)

Phenotype: habenula
The habenula relays impulses from limbic areas of the telencephalon to an unpaired midbrain nucleus, the interpeduncular nucleus.
Identifier: ZFA:0000213
Synonyms: habenulae; habenular nucleus
Parent terms: is a anatomical entity; is a multi-tissue structure; part of epithalamus
Child terms with annotated genes: dorsal habenular nucleus (9); ventral habenular nucleus (4)
